Organism: Homo sapiens
Source: Enrichr library Rummagene kinases
Set type: gene sets mined from supplementary tables of open-access papers
Resource: https://rummagene.com/

Genes (22):
CLEC7A, CR1, CR1L, CRACR2B, CTSB, CTSL, CTSV, EXT1, FCGBP, FSIP1, HCFC1R1, HPSE, MAP3K19, MARCO, MKRN3, NADK, OSM, PLAU, S100A8, S100A9, SLC2A14, SLC2A3

Set: PMC9528698-NIHMS1835045-supplement-Supp Table 44 26.Xlsx-Control TTN-Gene TTN
Study: PMC9528698
